Organism: Homo sapiens
Source: TFLink, small- and large-scale evidence (part 4 of 5)

Targets, continued:
UNC119, ARMH1, CYB5B, TRPM2, METTL22, IDH2, ZP1, IVNS1ABP, PABPC1L, ERO1B, FPGS, NCKAP1L, GPATCH3, CR1, ANKUB1, SNUPN, SP2, PINK1, TCIM, SPTSSB, NCOA5, NADK, ERGIC1, NOP14, CDC45,
PVR, RTL5, PTPDC1, DNTTIP2, FOSB, COL5A1, EXOC8, OTUD4, KHK, TNFRSF11B, PAXIP1, TNC, MRPS11, ZFR, CNOT11, CHAT, POLR1F, PAGE5, PRSS36, LYRM9, NGRN, CCDC25, ZNF500, KIAA0319, TRAPPC13,
LILRA5, CCDC32, FABP5, HSPA4L, GYPA, DLEU7, RASA2, EIF3B, AADACL3, CNTNAP2, ATG4A, LGI3, GLYR1, STAC2, ATXN7L3B, HIC1, GRHL2, NDUFB11, CD84, APAF1, REEP2, ZNF462, TARS1, SPG7, EEF1D,
NEDD4L, CBX1, MTF2, YWHAH, NFATC1, KRTAP3-1, GAPDH, CLEC17A, MIS12, MDP1, MED22, EHMT2, MSL3, PCDHB4, GEMIN5, CFAP44, MCM3, IL7R, TOMM40, SMIM10L1, KREMEN1, CDV3, HERC4, MAPKAP1, PITX2,
PCSK1, POFUT4, SLC2A4, MSRB1, SPSB3, TMEM51, PTH1R, ROPN1L, BCKDHA, ZNF8, SLC35B4, ATAD2B, PRCP, LDAF1, PHKA1, CDCA7L, IDH3G, PLET1, GSDMD, PIGH, PRKAR1A, TMEM230, AHI1, XAF1, MTFR1,
KCNK9, PAQR9, FAM131A, SPMIP5, LDHB, ARRB1, CH25H, MYOF, ABHD16B, TRAJ7, TUBA1C, ACLY, PARP1, CHSY1, MBTD1, CYTIP, CD300LD, SETD6, MXRA7, EPHB3, BRD8, TSSK3, TBC1D31, STARD3NL, SLC9A7,
DMAC2, FERD3L, HCLS1, GRIK1, STOM, SF3A2, TRIL, UBE3A, TAF4, SHKBP1, CEP350, HYI, PRELID2, PLEKHA2, LBR, DNAJC12, TRPC5, RHOBTB2, CCDC24, OXR1, SEL1L3, ELMO2, WWC1, ACP6, GPATCH4,
PEMT, EPHB6, C1orf52, URGCP, ANKS6, ANKRD31, ASAP1, CIMIP6, RAD51D, PXK, SHANK1, SERPINA5, PSMD6, VCAM1, GPATCH11, TCN2, B3GNT4, FOCAD, ZNF836, TMEM138, TMEM165, GLRA3, ABCG1, HDGF, CLTCL1,
CARD11, TFPI2, TNFRSF11A, AGO4, MEN1, CENPL, CEP63, COMMD10, ZNF114, TMEM217, BTG3, PDXK, BMP6, UFSP2, ADAM8, ZMIZ1, SPTAN1, NUP160, HSD17B6, GRID1, CAGE1, SAXO2, YJEFN3, FIGNL2, ZBBX,
CCT4, MPV17L, SZT2, TENM3, SYT5, VEGFB, HSPA13, CHMP6, PPP2R5D, TAC1, APRT, NABP2, VEGFA, ZNF512, DNAH1, RAB39B, CNPY3, ERCC8, EIF4ENIF1, OLIG2, GABRB3, ENTPD8, ANKMY2, ANKRD33B, OR6C1,
MT-ND4, CHMP4B, RPL19, DSE, ZNF816, VWA2, PLEKHG6, YIPF6, TTC17, ZFAND1, CYSLTR2, OR52B2, LARP4, ZMYM6, STXBP2, MORC2, TMEM143, CCDC22, SORCS3, ACSBG1, SLC35E1, SYPL1, NEURL1B, C19orf12, SUN1,
CHST1, FHIP1A, CRYBG1, EDC3, ASIC2, ZNF311, XK, DMXL1, RWDD3, RASD1, TUBG1, GJB1, ADIPOQ, PALB2, HMGN5, TXNDC2, APEH, RPL18A, RPS5, CPA5, ZNF565, GPR83, LMO3, NOS1AP, GPR85,
SLC52A3, FBXL4, PELP1, TMEM216, PEX6, GRAP2, PCGF6, PARVG, ZNF24, PRPH, AOC1, DDX59, ZFP91-CNTF, GRAMD2A, TMED10, PITPNM1, EEF1A2, DSCAM, BCAM, TTLL11, VAX2, CCDC126, SLC46A2, IQSEC2, KRTCAP2,
MST1, EMC4, FAM91A1, CRKL, NOP10, RNF175, TARS2, VN1R2, STARD9, WDR83OS, GAREM2, C17orf113, TCF3, NSUN7, CDC23, CFAP298, ASB13, ABHD15, FREM2, IL7, PET117, SHARPIN, SLC31A1, PCDHGA2, IPO7,
MTCL1, PPP1R14B, DENND2D, BBC3, TCTN3, TRPV6, SLC6A11, GNAO1, UBAP2L, CUX1, CFAP184, ACKR3, PCDHGB7, YAF2, CPOX, TTI1, EPB41L3, RHOC, RHOF, ANKRD13C-DT, EDRF1, USP16, CSF2RA, HSPA1A, MT1M,
SLC25A44, NUTM1, C15orf40, GBP5, SIK2, SERP1, ST13, PBX2, SPMAP2, MAN1C1, COG8, MICAL3, MED24, PABPC3, TMED9, COPB1, CCSER1, RFC1, TRGV11, OCC1, ZNF502, ADAMTSL3, GAL3ST3, C1orf94, SNRPF,
CEP55, SYNGR2, RGN, INTS3, GSTK1, ERCC6, NDUFS7, DHRSX, KIR3DX1, MAPDA, NAP1L5, SYNJ2BP-COX16, ATG10, SCAF1, P4HA1, XPC, MLPH, ZNF28, DMRT2, EGR3, CDKN3, CISD3, OR2L2, WAPL, OCIAD1,
CDH15, LY6G5C, MMRN2, ASPA, ZMYND12, CUL4A, BRDT, ANKRD2, TERT, SRP14, SPACA5, NES, BCL11B, FKBP2, MYF6, VPS4B, GNPDA1, VSIR, NUP210L, ZIM2, TCP11, TMEM108, SOWAHC, ETV2, AJM1,
PACRGL, CRYBA2, NEBL, HOXA7, TMEM200B, ASB18, RIMBP2, TP53INP2, EFNA2, NOL8, FRMD4A, RAD51B, KCNJ14, NOTCH1, RALGPS2, GPR176, ADI1, USP48, TLX2, GRIK2, DYNC1LI1, RALB, KRT80, RUFY1, RERGL,
ABRACL, NCAPG2, LHFPL5, PARL, TNFSF13, ITGB8, EFHD1, CSTF3, CLPTM1L, HACE1, SNX20, ZNF614, FSBP, NFATC3, SH3BP5, NHSL2, PLA2G6, PNPLA3, FSCN1, SIN3B, KBTBD4, GINS3, C17orf107, DENND1B, ENOX1,
COA7, LMX1B, SRM, POLR3D, CFAP90, SETX, GCAT, DLG4, TAOK2, WDR43, SLC20A2, ZNF814, EHD1, HAT1, KHSRP, SEL1L2, MPEG1, PLEKHH1, SLC2A10, RTN4IP1, ADD3, RND3, P2RY13, NIN, FBLL1,
CLBA1, ARC, FAM171A2, DPPA4, VMA21, CMTM7, SERINC1, FXYD7, OPRL1, H2BC11, IMPG1, SAMD12, SRP68, MRPL34, TIFAB, OPN3, MON1B, SLC25A26, HSD11B2, SNX10, RHBDL2, IPMK, PDZD7, ASPM, CLNS1A,
TGFBR2, CCAR2, FBXO15, PLPP4, ZNF215, NAMPT, PTPN12, ZFHX4, MACROD2, SEC22A, PDE4C, OR2I1, ABCA7, GOLGA6L7, KLRK1, PSMD14, TATDN1, PRR18, UQCC5, CCDC102B, SRP54, LASP1NB, DDX47, EIF2B4, CEP76,
RAB10, ITGB1, DNAJB6, SENP8, SMYD2, CIPC, SRPRB, YIPF1, PRELP, FBXL12, DSC2, PPIL6, APH1B, ARPC3, CCNB3, ZSCAN10, TRIML2, C12orf42, CRB2, TMED8, TNFRSF1B, PCBP2, MAGEF1, CNRIP1, KRABD3,
BBIP1, SAR1A, CRTAC1, BABAM2, ORC6, RFC2, CYP17A1, ARIH2, RBM44, GCNT7, THAP9, NDUFB5, SELENOK, NIPAL3, AIM2, LGALS3, PNPLA7, IFT70B, NEUROD4, PLXNA3, PDIA2, GREP1, FAM184A, FKBP10, GLRX5,
ZC2HC1A, ZNF354A, LXN, TAOK3, SLC35F1, VAMP5, LTB4R2, DPYSL5, MITF, PLAG1, OLA1, TSPAN15, GARRE1, NLRC3, MECR, ARHGEF39, DAD1, ZNF408, DNAAF19, SALL3, HLA-DMA, WNT6, GNG7, ZNFX1, STX16-NPEPL1,
XKR4, PCSK7, SLC17A7, BYSL, SLC6A16, CDK19, OAS2, ARHGAP28, RPLP1, ZNF605, IGHD3-9, NMNAT1, KDSR, SHF, ADGRG5, PIAS2, RNF26, DPYSL2, ZNF724, MTG2, ZNF69, ATAD5, TOMM22, UBALD2, VPS29,
CMTR2, VTI1A, TSLIG3C, GAA, B3GNT6, REXO4, ADH5, PRIM1, TRPC6, TGM3, SOST, KRCC1, FAM234A, PENK, FADD, CABP2, PIP4P2, RPL3L, ZNF541, RIDA, MSMO1, CASP7, SYCE3, ATP23, PCDHGB1,
AKAP8L, SEMA3B, C2orf80, SLC7A7, GPS2, PLPP1, MSS51, INCENP, SST, ZNF687, PCSK6, YARS1, BDH2, DNAJB2, FBXO11, VIPR1, PLA2G4F, CORO6, DGLUCY, MAL2, NUDT12, ITGAV, PLCG2, GJC2, EPC1,
MYL12B, ELAVL4, MRPS28, METAP1, DDX3Y, KCNS2, CACNG2, IDH3B, KIF6, PLSCR1, NXPH1, FAM177A1, SERPINB5, TBC1D2B, AGPAT5, SMDT1, COPG2, SLC17A9, SLC11A2, ARHGEF17, ROCK1, RABGGTB, DNAL1, ECHDC2, PSORS1C1,
RPS23, P2RX7, BMPR1B, DHTKD1, RLF, BTG4, IFT20, SPON2, H2AZ1, GTPBP1, CACNG8, KLF7, POLQ, ZDHHC18, ZNF441, SPAG17, KRT7, SYBU, FEV, USP6NL, ALKBH2, CENPM, CCKBR, RPRD1B, CASZ1,
DNAAF11, ZFP30, ADAM22, NAP1L3, MLN, ZNF232, C3orf62, OLFML3, UBE2Q2, SLFN11, NUCKS1, EFHC1, C2orf92, RALYL, BCL2L14, HSP90AA1, AGMAT, MRPL38, CACNA1D, ZNF17, ELL2, CXCR1, PRDM1, ANXA4, SEC23A,
SIAH1, DEFB118, FAM153A, BHMT, NEDD4, MTMR4, NUP210, DIS3L2, ZNF547, TMEM127, APLF, NDST2, CPT1A, BATF2, TNFRSF14, JPH4, CSGALNACT2, ACCSL, HIGD1A, CFAP251, RRAGC, FANK1, SPEG, IL23R, RAB42,
MYH10, MSX2, AGXT, TSEN2, SVOP, TBCEL, RPL35, LUM, RASL12, DCAF8L1, TTC21B, LGR5, TRAPPC2L, APIP, MAL, SCRT1, ICAM2, NDC1, NOX5, NDUFA13, SMIM5, MRAP, TMBIM4, TAS1R3, SLC35D1,
CEP170, TNIP3, DCP1A, RPL21, HOXC10, NFIL3, HVCN1, MAPK12, MEA1, TSTD2, CDKN1A, ADAMTS5, LCOR, OSBPL2, PNPLA2, C22orf23, ALDH1L1, FOXP1, TNK1, SDF4, URM1, UBALD1, MRPL11, ISY1, TPBGL,
CGB7, C19orf38, ZNF676, ODF2L, TMEM141, POM121, SCAMP1, LDLRAP1, CACNB1, CTNNAL1, TEX14, NID1, SREK1, CD82, GXYLT1, SPACA6, PCDH12, PSMA8, CA10, IL6R, U2AF2, PTH2, ECHDC3, HS2ST1, DNAH8,
KCTD13, DERL2, CHAMP1, DUOX2, TCEA2, ATP5PF, SLC19A3, FOLH1, CLCN7, EIF2AK4, SYNE1, KBTBD8, FBXO17, TIMM17B, ABHD17B, HAO1, ITGA3, GALNT9, RTN4R, SPMIP3, MUS81, FBXO5, BCL2L1, ARPP19, ZNF473,
PRDX1, ACVR2A, IRS1, PPP4R3A, ADAT3, TBC1D17, PTGDR, ITLN2, FTCD, CCDC40, RFXAP, FICD, UROD, MRPL2, TLDC2, RABGGTA, MYCBP2, VPS11, SLC6A15, CES3, TWSG1, AGBL3, DAPP1, POLR1C, HOXB6,
AVPR1A, MRGPRE, FTSJ1, MIER1, PRAF2, SIRPA, FHL2, MIMS1, SGSM2, CLVS1, PEX7, IL6ST, CLMP, CST5, NKX6-2, GPD2, NBPF11, MRPL45, ERCC6L, MINAR1, PAGR1, TREX2, ABHD16A, MARK3, NFE2,
HOOK1, ZNF280C, ZNF618, CBFB, TEX12, CASD1, RLIG1, TRAV26-1, IRF8, MAFK, FBXO28, GSE1, MIS18A, RAE1, VPS33A, PDGFRA, GDPD1, ABCB6, FLYWCH1, MEGF6, VWA3A, ACAD11, LAMTOR3, MBTPS1, COPS6,
MBD2, M6PR, FAM114A1, PRRT1, ARHGEF10, ZFHX3, WDR11, ALDH1A2, ATP5MF-PTCD1, SLC25A27, PPARA, RPAP3, RNF6, NDUFAF2, ZNF891, CTSV, SHE, CD40, CD40LG, CPSF2, GSDMC, SKIC2, HMGB2, HBP1, CBR3,
CREB3L2, ADGRE2, BUB3, CD55, CCDC188, MYOM3, ST6GALNAC3, NAA38, GPR21, CTNNA3, UGT2B28, SPCS3, OR2AT4, SEMA6A, GRAMD2B, SNRPD1, MRPS18A, CAST, PDCD6, ZNF592, CHST3, UMPS, EYA1, MTO1, RPS29,
SLC35F3, SRPK1, LRFN2, MFAP2, SCAF8, LRAT, POLM, SYCP3, RAB3B, KIFC3, ITPR2, SLC26A5, MEDAG, VGLL4, HMGA1, PDSS1, ATP6V1G2, BRMS1, ADO, NCLN, NUDT4, SIRPB2, CDS1, CPD, DDX39A,
MED18, PTPRJ, SLC38A6, IFNGR2, ARHGDIB, CDYL, PIK3C2B, SLC66A2, ZNF433, SFRP1, CDH1, CHURC1-FNTB, PRSS35, SOWAHD, DYSF, TSTD3P, SPAG7, SLC35B1, JARID2, TYW1, PDCL2, SMARCB1, GTPBP10, DERL1, RIBC1,
DCP1B, QDPR, MAGI1, CNOT6, GON7, LTBP1, ETFDH, CYBA, TRMT13, COL27A1, MYBPHL, IL23A, SHLD2, ZNF625-ZNF20, TGM4, CT47A1, GABBR1, PKP3, UTP6, ENPP2, GZMA, KRTAP8-1, TNFAIP3, FMO2, BCAT2,
ZZEF1, SPICE1, ZNF100, TNFRSF12A, SLC16A14, MRPS2, GP6, TENT5B, PLCE1, CCDC122, G6PC2, EGFLAM, SLC39A10, NPHP3, EGFL6, GTSF1L, CEMIP2, USP28, POLG, APC2, S100A4, CTBS, ALCAM, USP5, PLA2G4E,
B3GALNT1, ABHD6, FASTKD2, VSIG8, SLC8A2, SERP2, MYO1D, CSPG5, ITK, CD74, SARAF, PLXNA1, MARCHF8, CENPV, STIM2, PECAM1, H2BC9, MS4A10, EID2, XPNPEP2, TRDJ3, TLR10, KIAA0040, TRAF2, MRTFB,
RBP1, SLC6A1, AKAP17A, PRMT2IP, PSG8, PRPF31, CCDC85B, AQP11, PTTG1IP, CFAP58, ME2, SCG5, PRL, PTCD1, P2RY2, ZNF705A, RITA1, MKRN2OS, SLC15A2, ZNF579, TNRC6C, ARHGAP25, CLN3, CYCS, KNSTRN,
ZNF567, KPNA2, MT2A, C3orf80, CCNH, DESI1, EPPK1, SCRN3, SNTB1, PCMTD2, ATMIN, FTMT, PGBD5, MPDU1, SLC26A8, R3HCC1, NR3C2, KRT2, MTCL3, BIRC7, EVX2, ZNF703, COPS5, ZNF486, RABEPK,
SUGCT, ACTR3B, IGFBP3, H2AC18, USP49, RPL6, BRAP, MPND, CD47, EXOSC5, PCDH18, ELMO1, DEFB123, NDST3, NKTR, CDON, CFAP69, TMEM171, ACTG1, UBE2O, TRA2A, YIPF2, HSPD1, PGPEP1L, RALY,
AP3B1, HTR1B, EIF5A, C12orf57, TCHP, THBS1, ELMOD3, FAM3B, HERC6, TESMIN, WWP1, IL10RB, ZNF850, UBXN6, KCNE4, HNRNPD, RNF168, WNK2, GALC, PTPRH, C6orf52, SLIT1, TAB1, TRAJ40, UBE2V2,
DUOX1, INTS5, CABIN1, ACTA1, STING1, SENP2, HPS1, RTP5, HGD, ARRDC4, PRSS2, ITGAE, AHR, MYH7, ZDHHC7, CD151, RANGAP1, ZNF33B, DDX21, GAPVD1, ALYREF, DPY19L4, REDIC1, CPN2, ANKRD12,
FAM86B1, MICALL2, TECR, CC2D2A, NEK4, IGLV3-1, LRRN1, SLC7A6, MFSD2A, RNF144B, STK39, VPS53, CCAR1, GRM1, TTLL4, PDHB, ABRAXAS2, EDNRA, NT5DC1, SRSF4, NOB1, DNAJC10, TUBA1A, CCDC66, ELAC2,
PLAC8, ARHGEF16, TAB2, NECTIN3, WDR54, NAXD, SGCE, ATP1A1, MPHOSPH6, EXOC3L1, RPGRIP1, KCNG2, NDUFB6, PEX1, ZC3H11A, BDKRB2, CLUH, NUCB1, NAT9, SNAPC2, F13B, SACS, HMGCLL1, EMP3, NAP1L4,
MAZ, EDEM2, ERVK3-1, TRIM32, TMEM61, HECTD4, NNMT, POLR2F, ZNF417, ZNF280A, UHRF1, AGAP9, NHLRC3, SEM1, NEURL2, C20orf204, C19orf18, PIMREG, TOP6BL, DRC3, ADAMTSL2, UPF1, PLEKHA5, TSR3, TIMM23,
STN1, KLF14, PRELID1, TRAV13-1, IWS1, SPRED3, PRPS2, STK40, EAPP, SUGT1, MAFB, TRIM17, UPF3A, MAN2B1, H2BC18, CD70, RASSF8, PDE7B, RARS1, RIOK2, ACOT2, PDE4DIP, PSENEN, ZNF555, ADCK2,
ADAM21, GAREM1, ODAD3, FTH1, AKT1, TMEM39B, THAP2, TPM3, TRAPPC3, APOBR, DNAJC1, GEN1, ABI3BP, SERTAD4, ZMAT5, FAM168A, CASP2, FUOM, BTD, VKORC1, ZNF678, PPP1R26, GABRA2, RBX1, TOR1A,
NUBP2, KIRREL3, H2AC7, DYNLL1, ZNF629, FABP3, RNASE6, SPA17, SLC37A2, DYNC1H1, PCNP, COG4, CMC4, APBB2, TICRR, SEC22B, GABRA5, FBXW5, HRCT1, UBOX5, GPN2, CLDN1, ANAPC4, FAAP20, CNR1,
RAD50, MYT1, KLF5, MAGED1, GOPC, RYK, ZNF747, BTBD1, ZNF823, GALNT1, COX5B, SPACDR, NINL, RHBDD2, GLS2, SLC29A1, KLC2, PHLDA3, RBM20, RARS2, SMARCC1, ADD1, CCDC154, TRGV9, KIF7,
PSMD10, LLPH, NEFL, HERC5, SUN5, RPS7, ANXA3, SECISBP2L, CARD9, SLC39A8, DRAM2, GRIN2D, EIF3H, DYM, FAM217A, ITIH1, DHDDS, LBH, SMURF1, CTBP1, SCRIB, DDRGK1, FAM171B, RAD18, SPIN2B,
APOL3, NBPF3, METRN, AHSA1, ADARB2, TMEM38A, SHH, USP9X, FRG1, LGALS4, NDUFB8, DVL2, TBKBP1, HDHD3, HARS2, TENT5A, AGK, NCALD, SCAND3, ZKSCAN2, KIAA1549, NCOA4, TESK2, PSME3IP1, SLC35G1,
RPE, SMAD7, LMBR1, PITPNM2, ABHD12, ZNF483, SPACA7, MGMT, EFR3B, PCDHGA12, PCDHB15, PNISR, KIAA1614, NRGN, CENPC, NAGLU, PRKAR2B, SLC12A9, ZBTB14, RAP1GAP2, REPIN1, BHLHA15, GPR137C, TMEFF2, KRT6B,
F2RL3, CNEP1R1, ZNF790, SNX3, ADGRG1, TROAP, SIAH2, MX1, EEF1AKMT4, ZNF321P, DCP2, CLDN16, PSMG4, KIAA2012, ZNF761, SAMD14, HNRNPA3, SLC35B2, KXD1, ARID1A, NPY2R, GPR151, TIFA, ZIC5, OTUB1,
FLT3, RASGRP3, HOPX, HERC3, SOCS6, TMED4, MCCC1, PPP1CA, SMAD9, RAB33B, POPDC3, ZBTB10, CCDC127, ZNF774, TBC1D16, ALG3, PHF2, IFIT1, PLEKHO2, PRDM5, GADD45GIP1, SMIM31, DENND6A, PRKCSH, FBXL15,
C5orf15, PRICKLE3, ELOVL3, IGLV4-3, WDR45, PRR34, ROBO4, FAM184B, PPP1R3E, TBXT, KIFC1, PKP2, UBE2H, SMC5, INAVA, IL17C, FER, IVL, ACTN4, MTMR7, A1BG, CCDC9, BRICD5, TAFAZZIN, RPAP1,
NUP50, G3BP1, RNF167, NODAL, LRRC59, CTRB1, CIDEB, ITGB2, KIN, ZNF665, RAB3C, CLEC3B, CELSR1, DCSTAMP, SBF2, ERFE, MGAT4C, PRAP1, WDR53, STAT2, ZFC3H1, SFMBT2, OSTC, SP5, KCNC2,
ZNF844, KCNE1, WDR20, BRI3BP, TRIM29, LMNB2, AP3D1, SFXN3, CMC1, SYT17, FGFR4, NANOG, IGF2BP3, SMTN, UNC80, ZSCAN23, SERINC5, TRAV12-2, LRPPRC, FUT7, THAP11, TSSK4, RNASEH2A, CLDN8, COX7C,
APOBEC3D, ZNF512B, RAB18, LRP4, MFHAS1, TNR, ST6GALNAC6, B3GALT6, DUSP26, CDCP1, MAGOH, VCF1, SLC38A7, RASSF5, ZFP3, PYY, FNIP1, TMTC1, CITED4, LYZL1, KIF1A, CD37, JHY, TSHZ3, FOXM1,
ART5, DVL3, TMEM9B, DUSP4, UPK3BL1, GALK2, TRDJ4, KREMEN2, TBCD, TCAP, ZCCHC4, GATAD1, GTF2A1, TEN1, AANAT, SLC13A4, CRYM, TCHH, CXXC4, NFX1, BRWD1, SYNGR1, KLF17, LCTL, TMEM11,
PTAR1, NECAB2, C4orf36, TLCD3B, EMILIN3, RANGRF, ZDHHC9, CHORDC1, SURF2, FAM228A, ABCA1, GART, TMEM120B, SEH1L, AVL9, DENND2B, MRPL21, CAND1, MANBAL, MMP11, SMYD5, DDX27, PCDHGA7, KIAA1755, RBBP8NL,
GYG1, NETO1, CCP110, TALDO1, CCR4, USP31, GANAB, TYW3, NAT1, CDX2, HPX, ZNF524, ELOVL2, ZDHHC13, DSCC1, CCL27, NDUFC2, TBC1D13, PARP9, TRAV4, SLC6A5, MAP7D2, AMACR, TMEM198, ENO2,
PHF11, PDCD2L, GTPBP3, PTPRK, SPATA22, TGFB1I1, SETD2, GIMAP5, AR, TRAF7, NCBP2AS2, RAPSN, RAET1E, MKNK2, GDF5-AS1, ZBED1, MET, LTF, TMEM174, DDX6, PCDHGA8, ANKFN1, GPR4, TSR1, RIN3,
PELI2, ANKLE1, FOSL2, NUP98, PCDH1, CCDC144A, TRAV3, BMERB1, PSD, FAM219B, SEZ6L, MRPL17, MOB4, ZNF474, PTF1A, ABRAXAS1, CDK5RAP2, RTTN, HS3ST3B1, PTPRG, ZSCAN16, MYL6B, CFAP61, SP1, SMARCA4,
OR52K2, DNAJC14, BACE2, RPL32, BLNK, R3HDM1, ZMYM2, FAM124B, LRRC1, ADAM12, NLRP1, VCPIP1, FPGT, ZNF124, RPS6, MMP25, OTUD7B, FBXO4, FER1L6, ZNF789, TMEM201, SLC2A1, RAET1G, MACROD1, IFI44L,
CYSLTR1, MACROH2A1, KCNE3, NEMP2, PTS, CEACAM19, FABP7, CLDN2, SUPT7L, TMF1, PDE4D, HSF2BP, MGAM, KCNQ5, SS18, SPATA1, SNX30, PTCH2, MYO1H, NPHP4, MC5R, RPS25, PDIK1L, CKAP2L, NUP58,
FLYWCH2, OTUD1, CETN2, SYNGAP1, SLC35H1, BANK1, ISCA2, LOXL1, ENSA, SIX3, FBXL17, NELFB, RFX8, PAGE4, ACADSB, PPP2CA, HS1BP3, DOCK5, GLT8D1, ABI2, ACTR1B, KCNMB2, CFAP96, ECM1, ERI1,
TPBG, HS3ST1, LAMB3, RAN, INTS14, SLC41A2, C8orf58, PLBD2, GPR3, SLC25A35, WDR13, CFAP144, SPATA19, CTH, SFXN5, NT5C1A, MZT2B, ZNF132, RHBDF2, FN3K, ADAMTS1, SPATA32, RIPOR3, EEPD1, CUL5,
STYX, SMIM29, GTF2H2, RRN3, MYLIP, AHCYL1, RNF180, FARS2, MAT2A, FAM9B, TAGLN, FOXE1, TARDBP, SAP30BP, CATSPERT, TRAPPC1, NKG7, CSF2RB, MAN1A2, EFCAB14, GALK1, ARHGEF11, TMEM209, BKGD, LYRM1,
ZNF470, CT45A5, INO80E, RASIP1, ADAMTS13, VPS13C, DHRS12, CACNA2D2, OR10G6, ATF7IP, ZNF276, SSH2, TRBV29-1, SNX21, HSPA4, RALGDS, CFAP410, KLHL42, TMIGD3, ZNF513, C11orf96, TLE5, RGS12, FZD2, CISH,
TMEM42, MROH1, ZFP57, PIAS4, TGOLN2, CHN2, SPACA1, SKIL, ADORA2B, C7, SOX21, BCL10, RFFL, SP110, CLPX, FKBP8, CEP83, SLC25A40, HTR5A, OSM, S100A2, SLC22A11, HAP1, RPP25L, RPA3,
ZNF845, ACADVL, ZNF479, NMBR, MRPL28, ZNF251, STIL, LARP1B, EIF3E, MBD4, NARS1, ZBTB44, FAM86B2, ZNF587B, LUC7L3, ZDBF2, TRH, DPH7, RPL30, SLC35A3, ZNF428, CLDN23, METTL25, PRMT7, TMEM161A,
CNOT10, PPP1R14A, OSBPL5, CST8, ZNF23, PRIMA1, ZNF518A, TRAV8-4, UNC5D, CCT5, AVEN, C6orf120, LYVE1, SLU7, ZNF44, LRP2, WRAP53, SLC12A5, GPR50, FGGY, MTFP1, ZNF134, ZBTB24, CLEC2L, GCFC2,
TRAPPC12, HCFC2, SH3TC1, FKBP5, B3GAT2, FBXO31, CADM4, TMEM191B, DICER1, MFAP5, DNER, ANTXR1, PRKDC, NUBPL, C16orf86, PPP1CC, MED23, CA1, GTF2H2C, RPH3A, NXN, BAIAP2L1, CRYBG2, NPFFR1, ARL8B,
MICAL1, GRIN2B, IFITM5, FABP6, COL22A1, LRTOMT, TMEM205, IGSF9, PLXDC1, DARS1, FCGR3A, IGFL4, FOXK1, IL21R, RBM10, DNAI1, PEX5, CFH, DSP, CENPH, KGD4, CCDC34, ANKRD40CL, NNT, PSMA2,
ELFN2, ELOVL7, NGFR, DIS3L, DHX58, RPS13, ATG101, ZKSCAN5, DACH2, CLCN5, MEGF10, RPS6KA3, TRAPPC9, UIMC1, TAF6, ATP13A4, PIANP, CLTC, KCND2, GSN, ZNF322, REC8, RANBP9, OIT3, SIGLEC6,
DEMA1, LSR, NT5DC3, ZFPL1, RBBP4, TNPO3, SULT1C4, BMS1, PPP2R2C, NR5A2, DNAH5, IFFO1, EFCAB7, ALMS1, EIF4EBP3, LSM11, SGSM1, ATPAF1, SMPDL3B, GRK3, SLC38A5, MMEL1, TNFSF9, C12orf43, AHCTF1,
DHRS9, KLHL23, DNAJC27, CLK3, SLC15A4, CNTLN, PLD3, ZNF805, FOXD3, IL22RA2, ALKBH3, CDHR3, MRPL44, ATXN1, ACO1, STX12, ZC2HC1C, NBPF1, ATR, SDHA, ZNF707, RPS4Y1, PAQR4, HNRNPA1, RPA2,
MRPS5, ZNF331, GTPBP6, SPATS2, QSER1, FKSG62, LRRN4, EVPL, MOB3C, ZNF177, PCDH19, APOBEC3H, NEDD9, INTS11, MAP1A, CLCNKA, ABL1, PRKCD, YIF1B, ADRB1, CUTA, CAMSAP3, RDH10, DMTN, HSF5,
NRG4, BAIAP2, LY86, GTF3C6, INTS6L, FBXO32, NPPC, WBP2NL, DAB1, CSTF2, CCDC39, IL12B, L2HGDH, STPG2, GAK, ROCK2, TRIO, VAC14, SCEL, PIWIL2, DHODH, NME3, HIVEP2, SLC25A21, RBAK-RBAKDN,
ACTB, VWA8, EPS8L1, ATOH1, TNNI3K, COL7A1, TACC2, SLC15A5, ZBTB3, CSTA, ASDURF, CATSPER2, RNASE3, STIM1, GJA4, ADCY9, LYPLA1, THEMIS2, HEBP2, FUT3, SIDT2, RNF121, MSRA, IFITM10, PARP8,
R3HDM4, SPG21, OLFML2B, NAA15, TNIP2, BTBD16, ACSM1, IL2, ZNF880, MYCT1, SHOX, PRDM15, DDX20, PON3, TMEM64, PTPMT1, KCTD5, SGO2, HTRA1, SPAST, SIGLEC11, MSN, COMTD1, KIF17, STAT5B,
MIX23, ZNF549, BICC1, CST7, F2RL1, SLC30A4, CLIC5, ABCC4, THAP5, CIMAP2, MLX, GABBR2, HIVEP1, ASB1, CIB2, TIAM1, SSBP2, UTP25, SHMT1, HELZ2, DCAF16, ENDOG, ZNF572, SF3B5, HABP4,
ENPP4, C3AR1, C14orf93, PNMA5, TAF4B, TLCD5, METTL3, NUP214, NPC1, MRPL39, LMF1, NOC3L, MNMIP1, PRORP, CC2D2B, ITPKA, CEACAM21, CD4, EDN3, SPATA20, IRGQ, KLK2, ORAI3, MYRIP, PSMA7,
MED31, HSD3B1, POLR2J3, KCTD1, CCDC124, IMPA2, ZMPSTE24, MGAT1, RNF186, ART1, FNBP1L, CERS5, NAV2, CPAMD8, TMEM260, POLH, FCRL1, ZNF90, CAMP, SELENOI, DAP, KRT4, TAPBPL, ADA, PVRIG,
CAMK2N2, DSTYK, TAF6L, PSME4, UNK, OOSP4A, IMP4, RAB11FIP3, CIAO2A, TUSC2, GMPPA, INKA2, GPSM3, BRD9, FGD3, FGFBP2, KBTBD12, PIGP, JMJD4, SAT2, SGCB, ZNF469, DOT1L, SPATC1, SPP1,
LINC02898, BRD3OS, ZMYND10, SH3GLB2, EMC8, RAB8B, TNFRSF1A, XKR9, ZBTB1, KIF1C, PNKD, EPHB4, NSMF, CUL2, ZNF382, NOA1, FIBIN, GOLT1A, OAS1, MZT1, POU2F1, PHF6, KRT6A, SORD, SPTA1,
PID1, HDDC3, CD80, MAOB, AGER, KRT77, FAM114A2, PIWIL4, TRDMT1, SPINK4, DAO, RPL24, DES, FAF2, GCHFR, LTA4H, BANF1, SOCS5, ULK1, ZCCHC13, LRRC8E, B3GALNT2, GALM, LRP11, C2orf15,
PCK2, NPPB, GPR174, SNORC, GLI4, TEKT4, RGMB, ZNF446, RNASEH2B, ZNF778, BBX, TMPPE, PAK2, BTF3L4, ZFYVE16, FITM2, FNDC11, DUSP16, IRX2, AGPS, LATS1, RPUSD1, KIAA0753, PKIA, HIP1R,
UBE2T, HEMK2, DUSP5, PEAR1, GPR143, MYL11, CLIC4, TM2D2, NBEA, MND1, TMEM192, MAP1B, FBXL9P, ZNF334, TIMM10B, IER2, ZHX3, MPHOSPH8, STEAP1B, BLOC1S5, CACNB4, ACSM4, BHLHE40, PDPN, REELD1,
RASGEF1A, TMEM14B, ERCC2, WDR75, PPM1L, NEMP1, NAT16, ADAMTS3, EBAG9, IRF9, F11R, APOBEC2, TRAFD1, MFSD6, KLHL17, TSPAN31, SYS1, NIT2, AMIGO3, GPATCH2L, TLE7, POMK, NELFA, AGTR1, ABCD3,
MS4A4A, OGFOD3, TOX3, PLEKHA3, ATP7B, SDK1, TRBV13, RPF1, ZNF571, AMN1, NFAT5, TDH, MAPKAPK5, ACVRL1, SRSF12, HSPG2, CLEC6A, DCAF8, ENOX2, WDR86, SCAI, SLC27A6, EFTUD2, ALDH1B1, MSX1,
CFAP57, PIDD1, MCM7, PITX3, ITGB1BP1, CSF3, BTAF1, YES1, TLCD1, KCTD3, FPR2, FARP2, BRD2, MACO1, HACD4, ULBP3, HOMER1, GRAMD1A, ARL1, CYB5R1, EXOC7, ERC2, PHLDA2, TYW1B, MAP3K6,
SLX4IP, CDX1, PIWIL1, PRH1, P4HTM, PPCS, GALNT3, C1QTNF5, ZCCHC18, ALDH3A1, GOLGA1, SMIM1, EIF3F, GAD1, MS4A5, HIRA, TNNT1, RGS4, PCDHGB3, KIF13A, SDHB, ZNF443, DECR2, GARS1, PPTC7,
TBL1Y, RDH14, SPINT1, WSB2, USP54, CACNA1A, WRN, SH2D7, SPSB4, FBXL20, SNRNP200, MUC6, DACT1, CYP2B6, TRIM41, SURF4, SLC36A1, SPRY4, VASH1, LONP1, MARCKS, MID1IP1, SLC26A9, CADPS2, SZRD1,
CST11, MID2, ZFX, SLCO3A1, NCOR1, GLIS1, ZFPM2, ABHD14A, RAB2A, PSMB6, ADSS1, SNRNP35, ZFP41, OLAH, HMSD, SMIM19, VARS1, REV1, SMIM10, IRX4, RPL22, ZNF681, UNC5CL, R3HCC1L, CHST10,
UCP3, B3GNT2, TET1, DLX3, TIRAP, TENT5D, RAF1, HDLBP, RD3, ELOF1, CEPT1, PKM, SYCN, ARHGAP30, AGA, LARP4B, RAC3, CLINT1, MGARP, PLAA, ELAPOR1, HCRTR1, ADAMTS20, RNF34, MZB1,
PTPN18, SLC37A3, CDC50A, TIMM23B, SAMD8, LAD1, FRG2C, PRPF39, IL18, RPL7A, ACSS2, CES2, BEST2, C1orf167, ZFAT, FAM120C, TEX10, CUL1, ZNF548, AKNA, MUSTN1, NIPA2, DENND5A, KRT40, PEDS1,
KBTBD13, EXOSC2, NELFE, NDUFAF7, NCR2, RAP2C, MIEF1, TRMT10C, YBX1, TRIM26, PCDHA1, ZNF101, OGFR, KLHL26, YPEL3, PARP2, NUF2, CXADR, NOSTRIN, ERFL, USP46, SLC4A1AP, PMPCA, RAB37, GPX5,
HAPLN3, GRIA2, CENPE, ZNF75D, JMJD7, GDF5, NAIF1, STX7, C1orf198, LCE5A, LST1, C11orf42, CIBAR2, IFIT2, RASGRP2, SYNE3, TP53TG5, CLCN2, DYNLRB1, PCDHGA11, OR4Q3, GEM, PPP2R3B, SEC24A, DYNC1I2,
GLA, ZBED2, TPD52L2, TTI2, SAMHD1, SP7, SHPK, IQANK1, PPID, MYO1G, KNOP1, EPB41L1, NPHS2, NEFM, TMIGD2, RIOK1, WDR91, GPHRB, PLCXD3, ATL3, TSPY3, AP4M1, VCPKMT, ZNF410, ATP5PO,
DPH6, CRTAM, JCAD, SDF2, LRP6, MPP1, SMOC1, NPHS1, TAF11, HGF, ZSCAN9, FARP1, NLRP4, SNTG1, TRBV30, VWF, COL25A1, INSM1, KNTC1, CADPS, NGB, FAM76A, SF3B4, LIN52, MFSD8,
FAM8A1, FSCB, SAMD4B, E2F6, UQCR10, GNG11, IFT80, ADGB, MAGEH1, TARBP1, ZNF517, TMEM79, SCN3B, ZDHHC23, WDFY4, NEDD8, PLCH2, PCDHGA5, DCLRE1C, CAPNS1, WDR36, SNRPG, IFT43, EPG5, RPTOR,
CHP1, CA11, MARCHF9, SLC35C1, TMED3, TOMM6, ROBO3, ERVFRD-1, CNDP2, HHATL, DPCD, MLF1, BBS1, NECAB3, RPS27A, PTK6, MBD3, PTPRU, HIVEP3, PLPP2, CCNA2, HOXA9, FRMPD3, SH3BP4, CDC7,
TANK, DIP2A, HEPN1, ZC4H2, SNU13, LHB, MCOLN2, ZBED8, PSPC1, STYXL2, ARHGAP1, PSMC2, DDC, NTPCR, SEC61G, PRKD2, PUDP, GPR39, RREB1, TIAM2, DNAAF5, RGS7BP, C8orf44, GPANK1, CDC42EP3,
DIO3, GATAD2B, SNAP25, LY6H, NFYC, SIGLEC8, VWA5B2, EXOC2, ZNF878, ST6GAL2, DDX39B, CALHM5, DEGS2, SHISAL1, S100A5, INVS, PPP1R9B, LINC02693, GUF1, CCDC179, PTCRA, SELPLG, PSMB3, EBNA1BP2, PSMB10,
CIMIP5, P3H1, OSBPL3, ANAPC1, UBL7, POLRMT, CPLX1, CCDC181, CSMD3, NPEPL1, S100A1, POFUT1, BAMBI, HCN2, ME1, COX14, SLC39A9, ZNF764, FSIP2, PRKACA, IVD, RPL36A, ANGEL1, CARD8, CTSA,
SPX, NKAIN4, BARD1, PMEPA1, MYADM, ZNF730, LPIN2, OARD1, CDS2, VPS50, FTL, SUCLG2, LSG1, PHYH, BRIP1, DNAJC16, ALAS1, GGA3, PAIP2B, ENGASE, AP2A1, GABRA4, CTSD, SLC68A1, YY1,
KLHDC1, SACK1B, CGNL1, MTA2, CERS2, MAF1, SLC47A1, CYSTM1, ABCC9, YTHDC1, RASAL2, TP53RK, SIRT7, RNPEP, PLPBP, VEZT, HACL2, RPS19BP1, ARK2C, ZSCAN1, HARBI1, COXFA4L3, CDT1, SMURF2, RAB33A,
YTHDC2, NHSL1, ELK4, LRRC25, DROSHA, ADCY8, ASCL1, LRRC24, BSND, ARHGAP27, PAF1, INPP5A, KRT81, BMP4, PET100, TEX264, PKLR, RMDN3, EPS8, NUP62, RUFY3, GID8, ATP5MC3, AGFG2, NTHL1,
TMEM100, DCDC2, KRABD1, CST3, FOLR2, DEPDC7, DOCK10, TOR1AIP1, DDX60L, EVX1, CRY2, ZNF41, FANCA, SLC35G4, CCDC54, FZD5, MISFA, TRPM6, SCYL2, TERF2IP, NAALAD2, CHD2, HMGA2, CCR3, RADIL,
PGM2L1, RETREG1, MICU2, TEX29, COL2A1, SLC35E4, SCO1, MARK4, ELMO3, NUDT7, WDFY3, F13A1, PRKCA, SART3, ALKBH8, MYO7B, TAFA1, FLAD1, SAMTOR, DIS3, TMED1, CDC5L, ABCB4, SRRM3, ERMAP,
HLA-DPA1, RNF40, KATNBL1, LMTK2, TMCO2, TK1, CD3G, OR6A2, ZNF84, TCL1B, SMG6, DIAPH2, ARHGAP42, ARMC10, DTNA, CCDC171, TPRX1, PHOX2B, CCDC93, ZNF491, TRPM3, STX10, SLC7A11, SARS2, SLC35A5,
ITIH6, CLPP, SLC36A4, TNNC2, FIGNL1, TMEM181, MED21, TMEM144, DRD4, CAMKK2, KDM4C, STRBP, PNMT, DNAJB11, PDK3, ZNF713, TRIT1, AUH, EMILIN2, SEC13, GLG1, CST9, ZNF837, SPESP1, RAB7B,
HAUS1, SLC16A6, INPP5F, CEP19, CDIN1, ING5, FGFR1, SLC17A8, ARSG, WDR31, LHX3, AKR1C2, LRRC75A, RNF151, FAHD2A, ABCB7, AFG2A, KLHL12, STAT5A, DUSP21, ATP1B2, ADAM23, PLK1, ZCCHC10, EIF2S3,
MYCL, SLC25A36, MAD2L1BP, MDH1, GPBP1L1, RHAG, RTKN2, ARL15, TBPL1, RFX6, TPRKB, SF3B3, GABRB2, HOXA10, CHAC1, TIGIT, SYT7, MORF4L1, ATP5MC2, H2BC14, RPL10A, METTL14, CALD1, FKBP3, ENAH,
MRPS18C, KIAA1671, USP8, ZNF354B, SNX13, UGCG, GMPPB, ME3, LRRC8C, NUP153, ODF4, OR6P1, CCNB2, ISYNA1, SLITRK4, GIMAP1, MCOLN1, SLC22A16, PDHX, SNRPC, ARHGAP5, PWWP2A, VMA12, RAP1B, ZBTB32,
RPL8, KIF5A, AK9, RBM18, MBIP, COMMD8, ZSCAN2, FAM20C, SULT1A2, LYG2, PSMA1, IGF2BP1, ZP4, CFAP298-TCP10L, NBPF12, MRPL40, GLYCTK, MYBBP1A, MRFAP1L1, DDB2, PTCH1, TAGLN2, CHD1, HROB, TRIM27,
GSPT1, NOS1, CYP27C1, HK3, DBR1, HTRA3, ZGLP1, NHLRC4, PARP15, LRP12, ATP13A2, S100A9, FAM149A, SHANK3, RIMOC1, DTWD2, SH2D5, FZD4, TMIE, TENT4A, MRPL46, SUSD5, VDR, DDI2, KDM5D,
PLXND1, DCAF5, DUXB, TMEM117, DNPH1, LILRB3, ZC3H4, DMXL2, GPR34, MYO3A, LARS1, FCMR, FGF19, HBS1L, TLCD4-RWDD3, MAD2L1, AZU1, GLT8D2, METRNL, KLHDC9, PAN2, GALNT7, IL18RAP, THUMPD2, RBM17,
MAPRE3, ZPR1, IGF2, COX11, APTX, SLCO4C1, FNTA, DCAF4, MAGEC1, ANKRA2, MED12L, LINC02914, KRTAP5-1, PTP4A2, PSKH2, ZNF248, SPIN4, CMAS, SHPRH, EPHX3, VMO1, WDR87, SKA1, IL11, MKS1

Transcription factor: TRIM28 (tripartite motif containing 28)
